# glucosylceramide catabolic process

Organism: Xenopus tropicalis
Source: Gene Ontology annotations
Aspect: biological process
Evidence codes: IBA biological aspect of ancestor; IEA electronic annotation

The chemical reactions and pathways resulting in the breakdown of glucosylceramides, any compound formed by the replacement of the glycosidic hydroxyl group of a cyclic form of glucose by a ceramide group.

Genes annotated directly (2):
- gba1 (glucosylceramidase beta 1): involved in, IBA
- gba2 (glucosidase, beta (bile acid) 2): acts upstream of or within, IEA

Identifier: GO:0006680
Synonyms: glucosylceramide breakdown; glucosylceramide catabolism; glucosylceramide degradation
Parent terms: is a glucosylceramide metabolic process; is a glycosylceramide catabolic process
